GO0048066 developmental pigmentation
Homo sapiens, miEAA, miRWalk GO mature

microRNAs (23):
hsa-miR-21-5p, hsa-miR-93-5p, hsa-miR-222-3p, hsa-miR-494-3p, hsa-miR-142-3p, hsa-miR-128-3p, hsa-miR-18a-5p, hsa-let-7a-5p, hsa-miR-340-5p, hsa-miR-378a-3p, hsa-miR-32-5p, hsa-miR-195-5p, hsa-miR-10b-5p, hsa-miR-221-3p, hsa-miR-24-3p, hsa-miR-20a-5p, hsa-miR-181a-5p, hsa-miR-320a-3p, hsa-miR-25-3p, hsa-miR-375-3p, hsa-miR-17-5p, hsa-miR-19b-3p, hsa-miR-19a-3p
